Phenotype: abnormal alveolar lamellar body morphology
Species: Mus musculus
Database: Mouse Genome Informatics, Mammalian Phenotype annotations of single-gene genotypes
Description: any structural anomaly of the specialized secretory organelles found in the cytoplasm of type II pneumocytes and involved in the synthesis, secretion, and reutilization of pulmonary surfactant
Identifier: MP:0010813
Parent terms: is a abnormal type II pneumocyte morphology; is a abnormal intracellular organelle morphology
Child terms with annotated genes: absent alveolar lamellar bodies (6); enlarged alveolar lamellar bodies (5); small alveolar lamellar bodies (7); decreased alveolar lamellar body number (11); increased alveolar lamellar body number (5)

Genes whose perturbation gives this phenotype (10):
- Abca3 (ATP-binding cassette, sub-family A member 3): Abca3<tm1Nina>/Abca3<tm1Nina> PMID:17267394; Abca3<tm1Holz>/Abca3<tm1Holz> PMID:17577581
- Atg101 (autophagy related 101): Atg101<em1Nmz>/Atg101<em1Nmz> PMID:33296658
- Emb (embigin): Emb<tm1Heij>/Emb<tm1Heij> PMID:38318368
- Epas1 (endothelial PAS domain protein 1): Epas1<tm1Pec>/Epas1<tm1Pec> PMID:12053176
- Hspa5 (heat shock protein family A (Hsp70) member 5): Hspa5<tm1Aoe>/Hspa5<tm1Aoe> PMID:17464327
- Lamp3 (lysosomal-associated membrane protein 3): Lamp3<em1Damme>/Lamp3<em1Damme> PMID:34161347
- Mcrip1 (MAPK regulated corepressor interacting protein 1): Mcrip1<tm1(KOMP)Vlcg>/Mcrip1<tm1(KOMP)Vlcg> PMID:31240265
- Npc1 (NPC intracellular cholesterol transporter 1): Npc1<m1N>/Npc1<m1N> PMID:23843985
- Tmem38b (transmembrane protein 38B): Tmem38b<tm1Hta>/Tmem38b<tm1Hta> PMID:19515693
- Wfdc2 (WAP four-disulfide core domain 2): Wfdc2<tm1.1Ohbo>/Wfdc2<tm1.1Ohbo> PMID:31562139

Further genes annotated to more specific terms (22):
- Ndst1 (N-deacetylase/N-sulfotransferase (heparan glucosaminyl) 1)
- Rcn3 (reticulocalbin 3, EF-hand calcium binding domain)
- Adgrf5 (adhesion G protein-coupled receptor F5)
- Sftpb (surfactant associated protein B)
- Fstl1 (follistatin-like 1)
- Egfr (epidermal growth factor receptor)
- Hsd11b1 (hydroxysteroid 11-beta dehydrogenase 1)
- Hps1 (HPS1, biogenesis of lysosomal organelles complex 3 subunit 1)
- Nos3 (nitric oxide synthase 3, endothelial cell)
- Npc2 (NPC intracellular cholesterol transporter 2)
- Ccn2 (cellular communication network factor 2)
- Cited2 (Cbp/p300-interacting transactivator, with Glu/Asp-rich carboxy-terminal domain, 2)
- Pthlh (parathyroid hormone-like peptide)
- Abca12 (ATP-binding cassette, sub-family A member 12)
- Rab38 (RAB38, member RAS oncogene family)
- Cby1 (chibby family member 1, beta catenin antagonist)
- Sftpd (surfactant associated protein D)
- Lhx4 (LIM homeobox protein 4)
- Atp23 (ATP23 metallopeptidase and ATP synthase assembly factor homolog)
- Lyst (lysosomal trafficking regulator)
- Gyg1 (glycogenin 1)
- Sftpc (surfactant associated protein C)
